Organism: Homo sapiens
Source: Enrichr library Virus-Host PPI P-HIPSTer 2020
Set type: human proteins that interact, or are predicted to interact, with a virus or viral protein
Resource: http://phipster.org/

Genes (51):
- CBX5 (chromobox 5)
- STAT1 (signal transducer and activator of transcription 1)
- VCP (valosin containing protein)
- APP (amyloid beta precursor protein)
- TRIB3 (tribbles pseudokinase 3)
- SQSTM1 (sequestosome 1)
- CTNNB1 (catenin beta 1)
- CUL1 (cullin 1)
- EZR (ezrin)
- TERF2 (telomeric repeat binding factor 2)
- TAP2 (transporter 2, ATP binding cassette subfamily B member)
- YWHAE (tyrosine 3-monooxygenase/tryptophan 5-monooxygenase activation protein epsilon)
- SRPK2 (SRSF protein kinase 2)
- TK1 (thymidine kinase 1)
- YWHAG (tyrosine 3-monooxygenase/tryptophan 5-monooxygenase activation protein gamma)
- ABL1 (ABL proto-oncogene 1, non-receptor tyrosine kinase)
- VARS1 (valyl-tRNA synthetase 1)
- LILRB1 (leukocyte immunoglobulin like receptor B1)
- CD8A (CD8 subunit alpha)
- FN1 (fibronectin 1)
- EP300 (EP300 lysine acetyltransferase)
- EVL (Enah/Vasp-like)
- YWHAQ (tyrosine 3-monooxygenase/tryptophan 5-monooxygenase activation protein theta)
- WASF1 (WASP family member 1)
- SRC (SRC proto-oncogene, non-receptor tyrosine kinase)
- SFN (stratifin)
- DIAPH1 (diaphanous related formin 1)
- HSP90AB1 (heat shock protein 90 alpha family class B member 1)
- BAG3 (BAG cochaperone 3)
- NPM1 (nucleophosmin 1)
- PLEC (plectin)
- TRAF2 (TNF receptor associated factor 2)
- BRCA1 (BRCA1 DNA repair associated)
- CUL3 (cullin 3)
- STAT3 (signal transducer and activator of transcription 3)
- CSNK2A1 (casein kinase 2 alpha 1)
- HSP90AA1 (heat shock protein 90 alpha family class A member 1)
- TERF1 (telomeric repeat binding factor 1)
- ATM (ATM serine/threonine kinase)
- GRB2 (growth factor receptor bound protein 2)
- TP53 (tumor protein p53)
- NMRK1 (nicotinamide riboside kinase 1)
- YWHAZ (tyrosine 3-monooxygenase/tryptophan 5-monooxygenase activation protein zeta)
- TARS1 (threonyl-tRNA synthetase 1)
- YWHAB (tyrosine 3-monooxygenase/tryptophan 5-monooxygenase activation protein beta)
- VCAM1 (vascular cell adhesion molecule 1)
- FASLG (Fas ligand)
- ESR1 (estrogen receptor 1)
- YWHAH (tyrosine 3-monooxygenase/tryptophan 5-monooxygenase activation protein eta)
- CDK2 (cyclin dependent kinase 2)
- GSK3B (glycogen synthase kinase 3 beta)

Set: Lordsdale virus full_polyprotein 1..1699 (gene: orf1)
